microRNA set: AUAGUUG
Species: Mus musculus
Database: miEAA, miRBase Seed family mature

microRNAs (1):
- mmu-miR-7657-5p
